Astrocytes, NA
Homo sapiens, singleCellBase

Subtypes: Imm astrocyte a; Imm astrocyte b; Astrocyte A; Astrocyte B; Astrocyte C; Astrocyte D
Papers: CD49f Is a Novel Marker of Functional and Reactive Human iPSC-Derived Astrocytes
Tissue: NA

Markers, PMID 32485136 (10):
- NUF2 (NUF2 component of NDC80 kinetochore complex)
- NUSAP1 (nucleolar and spindle associated protein 1)
- PBK (PDZ binding kinase)
- ASPM (assembly factor for spindle microtubules)
- BIRC5 (baculoviral IAP repeat containing 5)
- PLK1 (polo like kinase 1)
- HMGB1 (high mobility group box 1)
- HMGN2 (high mobility group nucleosomal binding domain 2)
- PTTG1 (PTTG1 regulator of sister chromatid separation, securin)
- GENPF

Markers, PMID 32485136 (10):
RRM2, ORC6, RFC3, MK167, BRCA2, CHEK1, NUSAP1, CENPU, H4C3, PBK

Markers, PMID 32485136 (10):
- CST3 (cystatin C)
- F3 (coagulation factor III, tissue factor)
- ATP1B2 (ATPase Na+/K+ transporting subunit beta 2)
- APOE (apolipoprotein E)
- NMB (neuromedin B)
- PMP2 (peripheral myelin protein 2)
- HOPX (HOP homeobox)
- ID1 (inhibitor of DNA binding 1)
- DTNA (dystrobrevin alpha)
- SCG3 (secretogranin III)

Markers, PMID 32485136 (10):
ABAT, BEX1, CD99, CLU, LRP2, S100A11, TAGLNA, TMEM132A, TPM2, VIM

Markers, PMID 32485136 (10):
CD36, COLE12, DCN, EFNB3, NPTX2, NTN1, PI16, SERPINB11, SULF1, TFF3

Markers, PMID 32485136 (10):
ANXA2, CALD1, CCND1, S100A11, VIM, TAGLN, NEFL, DCBLD2, S100A10, PRSS23
